# E2F6 A549 HG19

Organism: Homo sapiens
Source: ChEA3, ENCODE ChIP-seq library
Content: genes bound by the factor in one ENCODE ChIP-seq experiment

Putative targets (1361):
AAGAB, AATF, ABCA17P, ABCA5, ABCA7, ABCF3, ABHD10, ABHD12, ABHD5, ABLIM3, ACAD9, ACBD7, ACCS, ACER2, ACOT13, ACOX1, ACSF3, ACSL4, ACTL8, ACTN1, ACTR3, ACY1, ADAM22, ADAMTS17, ADAT1,
ADCK2, ADPRH, ADRB2, AEN, AFAP1L2, AFF4, AFG3L1P, AFMID, AGGF1, AGK, AGPS, AGTPBP1, AHI1, AHI1-DT, AHR, AIMP2, AK1, AK2, AKAP10, AKAP17A, AKR1A1, AKR1B1, AKR1E2, ALDH18A1, ALDH1B1,
ALDH9A1, ALDOA, ALKBH2, ALKBH4, AMDHD1, AMN1, AMOTL2, AMZ2P1, ANAPC10, ANAPC11, ANAPC13, ANAPC16, ANKEF1, ANKRD13C, ANKRD13C-DT, ANKRD16, ANKRD18DP, ANKRD63, ANKS6, ANO6, ANP32B, AP1M1, AP5Z1, APBB3, APEH,
APLF, APOBEC3B, APPL2, APRT, AQP11, AQR, ARF3, ARFGAP3, ARHGEF28, ARHGEF3, ARL2, ARL2-SNX15, ARL5A, ARMC2, ARMC3, ARPC1A, ARPC5, ARRDC2, ARRDC4, ARSK, ARV1, ARX, ASAH2B, ASAP1, ASH2L,
ASTE1, ATF7, ATG12, ATG16L1, ATG5, ATIC, ATOX1, ATP1A1, ATP5F1A, ATP5MF, ATP5MF-PTCD1, ATP6AP1, ATP6V0A1, ATP6V0C, ATP6V1B2, ATR, AURKB, AVL9, B3GAT3, B4GALT7, BARD1, BBS10, BCL7B, BIRC6, BLM,
BLOC1S6, BORCS5, BRIX1, BRK1, BRWD1, BSG, BUD13, C1QBP, C1QTNF2, C2CD4B, C2CD4C, C2CD5, CA5BP1, CADM2, CADPS2, CALM1, CAMK2D, CAMTA2, CAPRIN1, CBFA2T2, CBR1, CCDC102B, CCDC117, CCDC122, CCDC126,
CCDC127, CCDC14, CCDC167, CCDC180, CCDC25, CCDC51, CCDC57, CCDC86, CCDC87, CCN1, CCNB1, CCS, CD46, CD58, CDC123, CDC16, CDC20B, CDC37L1, CDC45, CDC6, CDC73, CDCA7, CDCA7L, CDK1, CDK5RAP3,
CDKL2, CEBPZ, CENPF, CENPH, CENPK, CENPO, CEP162, CEP290, CEP295, CEP41, CEP55, CEP85, CFAP43, CFAP58, CFAP97, CGN, CGRRF1, CHAF1A, CHAF1B, CHAMP1, CHCHD2, CHERP, CHMP3, CHN1, CHSY3,
CITED1, CKAP4, CLCC1, CLCN5, CLGN, CLIC4, CLK1, CLK2, CLN6, CLNS1A, CLPX, CLTC, CMC1, CMPK2, CMTM4, CNOT10, CNTD1, CNTLN, COA7, COCH, COIL, COL5A1, COMMD4, COPS6, COPS7B,
COQ8A, COX10, COX11, COX18, COX8A, CPD, CPOX, CPSF4, CPSF7, CREBL2, CREM, CRKL, CRLF3, CSPP1, CSRNP2, CSRP1, CTHRC1, CTSF, CTU2, CYCS, CYP2U1, CYP51A1, DARS1, DBI, DCAF10,
DCLRE1C, DCP1B, DCP2, DCTN4, DCTPP1, DDB2, DDX11, DDX19A, DDX23, DDX46, DECR2, DEF8, DEPDC1, DEPDC1B, DERA, DFFA, DGKE, DHRS7B, DHX34, DHX40, DICER1, DIMT1, DIS3L2, DISP1, DLD,
DLST, DMAC2L, DMAP1, DMTF1, DNA2, DNAH14, DNAJA3, DNAJB9, DNAJC11, DNAJC2, DNLZ, DOLK, DONSON, DOP1A, DPF2, DPH6, DPP7, DPY19L1, DPY19L2P2, DPY19L3, DPY19L4, DPY30, DPYSL3, DRC1, DRC9,
DRG2, DSN1, DTL, DTWD1, DTYMK, DUS1L, DUS4L, DUSP23, DVL2, DXO, DYM, DYNC1LI1, DYNC2I2, DYNLL1, DYNLT2, DZIP1, DZIP3, E2F1, E2F7, E4F1, EARS2, EBPL, ECI1, EEF2K, EEFSEC,
EFCAB7, EHD1, EID1, EIF2B3, EIF2D, EIF3D, EIF3K, EIF4E2, EIF4EBP2, EIF4EBP3, EIF4G1, EIPR1, ELAC1, ELAC2, ELOVL3, ELOVL4, EMC3, EME1, EML4, EMX1, ENDOV, ENGASE, ENO1-AS1, ENOSF1, ENTPD6,
EPB41L5, EPHX2, EPM2AIP1, EPN1, EPS8, ERCC5, ERCC6, ERGIC3, ERI1, ERI2, ERLIN2, ERN1, ERO1A, ESCO1, ESCO2, ESF1, ESYT2, ESYT3, ETFA, ETHE1, ETNK1, ETV3, EXO1, EXO5, EXOSC3,
EXOSC6, EYA4, F11R, FA2H, FAABTP, FAAH, FABP5P3, FAHD1, FAHD2A, FAM110A, FAM110B, FAM162A, FAM171A2, FAM184B, FAM234A, FAM24B, FAM81A, FAN1, FANCB, FANCD2, FANCE, FANCG, FANCI, FANCL, FBF1,
FBLN1, FBLN7, FBXL8, FBXO17, FBXO32, FBXO38, FBXO47, FBXO6, FBXW8, FEM1B, FEM1C, FEN1, FFAR4, FH, FIBCD1, FIBP, FIGNL1, FIP1L1, FKBP4, FLAD1, FMN2, FOXRED2, FRA10AC1, FRMD3, FRMD8,
FTCDNL1, FTSJ1, G3BP2, G6PC3, GAA, GAK, GALNT18, GAS2L3, GEMIN7, GEMIN8, GEMIN8P4, GFPT1, GFRA2, GFUS, GGA1, GGACT, GGCT, GINS1, GINS2, GINS3, GINS4, GLOD4, GMCL1, GNA13, GNB4,
GNPAT, GOLPH3, GOPC, GPAT4, GPATCH8, GPCPD1, GPN3, GPR180, GPR19, GPR63, GPX4, GSAP, GSR, GTF2A1, GTF2H1, GTF3A, GTF3C3, GTPBP8, GUCY1B1, H2AC15, H2AX, H4C1, H4C2, HAGH, HAPLN3,
HAR1B, HASPIN, HAT1, HAUS1, HAUS4, HAUS5, HEBP1, HEMK2, HERC4, HERC5, HERPUD1, HEXB, HEXD, HGSNAT, HIBADH, HIF1A, HILPDA, HLTF, HM13, HMBS, HMGN3, HMSD, HNRNPA3, HOXC10, HOXD8,
HPDL, HPS3, HS1BP3, HS3ST3B1, HSF2BP, HSPA6, HSPA9, HSPB1, HSPH1, IAH1, ICE2, IDH3G, IDI1, IER3IP1, IFT140, IFT38, IFT56, IGHMBP2, IKZF3, IL17RB, IMPDH2, INCA1, INGX, INKA2, INTS7,
IPO8, IQCB1, IQCC, IQCH, IRAK3, IRF1, ITGB3BP, ITPR1, ITSN1, IVNS1ABP, JMJD4, JMY, KASH5, KAT2A, KCNF1, KCNG1, KCNH4, KCNK15, KCNK5, KDM1A, KDM5A, KIAA0753, KIAA0825, KIAA1586, KIF16B,
KIF18B, KIF22, KIF23, KIF9, KLF5, KLHL12, KLHL18, KLHL23, KNTC1, KPNA3, KRI1, L3MBTL1, LACTB2, LAGE3, LATS1, LDB1, LDHA, LDHC, LENG1, LETM2, LHX2, LIMK2, LIN9, LINC00526, LIPT1,
LNPK, LOH12CR2, LRIG3, LRRC58, LRRC71, LRRK2, LRSAM1, LRWD1, LSM4, LUC7L3, LY6E-DT, LY75, LY75-CD302, LZTFL1, LZTR1, MACROD1, MACROD2, MAK16, MANBA, MANSC1, MAP2K1, MAP3K20, MAP4, MAP4K3, MAPK14,
MAPK1IP1L, MAPT, MARCHF6, MARCHF8, MATN3, MBOAT1, MCCC2, MCM2, MCM3, MCM8, MCPH1, MCRIP2, MDH1, MDH2, MDM4, ME2, MECR, MED11, MED17, MED30, MEF2A, MEI1, MELK, METTL18, METTL2A,
METTL2B, MFN2, MGST3, MICAL2, MICU1, MICU2, MIMS1, MINDY2, MIPOL1, MIR2277, MIR3178, MIR3936HG, MIR4638, MIR4683, MIR4707, MIR4710, MIR564, MIS18BP1, MKKS, MKRN1, MKRN2, MLH1, MLXIP, MLXIPL, MMAA,
MMD, MMS22L, MNS1, MOB3A, MOCS2, MPC1, MPP1, MRM1, MRM2, MRM3, MRPL17, MRPL21, MRPL24, MRPL27, MRPL3, MRPL30, MRPL39, MRPL44, MRPS15, MRPS21, MRPS25, MRPS26, MRPS31, MRPS35, MSH2,
MSRB1, MST1R, MTA2, MTAP, MTARC2, MTERF2, MTERF4, MTF2, MTHFD1, MTHFD1L, MTIF2, MTMR2, MTX2, MTX3, MXD3, MYB, MYBBP1A, MYBL1, MYCBPAP, MYEF2, MYH14, MYO5C, MZT1, NAA20, NABP2,
NAF1, NAGA, NAMPT, NANP, NAPA, NAT9, NCAPG, NCAPG2, NCBP1, NDUFA1, NDUFA12, NDUFA13, NDUFAF1, NDUFB6, NECAP2, NEK4, NEK7, NELFA, NEMP1, NETO2, NEU1, NEURL2, NFKB2, NFKBIZ, NHLRC1,
NHLRC3, NID1, NIF3L1, NIPA1, NIPA2, NIPSNAP3B, NKTR, NLRP14, NOC3L, NOD1, NOL10, NOL8, NOP14, NOP56, NOP58, NPDC1, NPLOC4, NPTX1, NR4A2, NRCAM, NRF1, NRGN, NSD2, NSMCE3, NSUN5,
NT5C3A, NT5DC3, NUAK2, NUCB1, NUDCD3, NUDT1, NUDT17, NUDT9, NUF2, NUP214, NUP85, NXPE3, NXPH2, NXT1, OAS3, OBI1, OLFM1, ORMDL1, OSBPL3, OTUD3, OXA1L, OXSM, P2RY1, P2RY2, P4HA3,
PAN2, PARN, PARP16, PARP9, PBK, PCBD1, PCIF1, PCLAF, PCLO, PCMTD2, PCNA-AS1, PCYOX1L, PDCD2L, PDCL, PDIA5, PDK3, PDP2, PER1, PET117, PGAM1, PGBD2, PGD, PHLDA2, PHLPP1, PHRF1,
PHYHIPL, PIGP, PIK3R3, PITPNA, PKMYT1, PKN3, PLA2G15, PLD6, PLEK2, PLEKHA8P1, PLEKHF1, PLEKHM3, PLLP, PLPP5, PLSCR3, PMPCA, PMS2, PNPO, POLA2, POLD1, POLD2, POLE, POLE2, POLE4, POLI,
POLR1E, POLR1F, POLR2I, POLR2M, POLR3C, POLR3E, POLR3K, PON2, POT1, POU4F1, PPA1, PPDPF, PPIE, PPM1D, PPM1G, PPP1CB, PPP1R9A, PPP3CC, PPP4R3B, PPP5C, PRDM5, PRDX4, PRELID2, PRELID3A, PRKAA2,
PRKAB1, PRMT2, PRORSD1P, PRPF3, PRPS2, PRTFDC1, PRXL2B, PSAT1, PSMA1, PSMD9, PSMG1, PSMG3, PSMG3-AS1, PSPH, PTCD1, PTCD2, PTGES3, PTPDC1, PTPN23, PTPN6, PTRH2, PTRHD1, PUS1, PUS7L, PUSL1,
PYCR2, PYGL, QTGAL, QTRT1, QTRT2, RAB11A, RAB1A, RAB39A, RAB3GAP2, RABGGTA, RAD1, RAD21, RAD23A, RAD50, RAD51, RAD51AP1, RAD54B, RAD54L, RAD9B, RAF1, RANBP2, RANBP3, RANGRF, RAPGEF3, RASAL2,
RASGRP1, RASL11B, RB1, RBBP4, RBM14, RBM14-RBM4, RBM28, RBM34, RBSN, RCC2, RDM1, RECQL, RECQL4, REEP6, RFC1, RFC2, RFC4, RFWD3, RFX5, RGS16, RHBDD1, RHBDD2, RHCG, RHEBL1, RHOT2,
RIBC2, RIC3, RIOK1, RIPK2, RMI2, RMND1, RNASEH2A, RNF115, RNF144A, RNF166, RNF2, RNF207, RNF212, RNF8, RNPC3, RNPS1, ROR1, RPA2, RPL12, RPL13, RPL15, RPL39L, RPLP0, RPPH1, RPS15,
RPS16, RPS2, RPS20, RPS7, RPTOR, RRAGA, RRP1, RRP1B, RSBN1, RSL24D1, RSPH3, RTKN2, RTL8A, RTL8B, RTN4, RUNDC3B, RUSC2, S100A6, SACM1L, SAE1, SAMM50, SANBR, SAR1B, SAXO6, SAYSD1,
SC5D, SCAI, SCAMP1, SCAP, SCML1, SDF2L1, SEC14L1, SEC23IP, SEC63, SECISBP2, SELENOS, SEMA4F, SEPTIN10, SEPTIN2, SERINC5, SERTAD1, SETD6, SFR1, SFXN4, SGO1, SGSM1, SH2D4A, SH3BP2, SIL1, SIRT1,
SIRT2, SKIC3, SLC11A2, SLC12A2-DT, SLC16A5, SLC22A3, SLC25A11, SLC25A48, SLC27A4, SLC30A6, SLC35A3, SLC35G1, SLC36A1, SLC39A11, SLC39A6, SLC3A2, SLC40A1, SLC46A1, SLC5A6, SLC66A1, SLC68A1, SLC6A17, SLC7A2, SLC8B1, SLC9A8,
SLC9B1, SLCO4C1, SLF1, SLFN12L, SMAD5, SMC1B, SMIM26, SMS, SMYD4, SNAI3-AS1, SNAP29, SNHG15, SNHG20, SNHG8, SNRPA1, SNRPB2, SNRPD3, SNU13, SNX13, SNX18, SNX19, SNX8, SNX9, SOCS3, SOCS4,
SPATA4, SPDYA, SPG11, SPHK1, SPIN4, SPRYD4, SRBD1, SRFBP1, SRP19, SRPK1, SRR, SRSF1, SRSF10, SRSF9, SSRP1, SSU72, ST6GAL1, STAG1, STAG3, STARD8, STARD9, STK4, STOM, STOML2, STRADA,
STRAP, STX16, STX16-NPEPL1, STX18, STX18-AS1, STXBP4, STXBP6, STYXL1, SUGT1P3, SUMO1, SUMO2, SURF6, SVIL, SYCE2, SYK, SYT13, TACO1, TAF12, TAF1B, TAF4B, TAF7, TAF9B, TALDO1, TANC1, TASOR,
TATDN2, TBC1D12, TBC1D13, TBC1D15, TBCA, TBK1, TBL1X, TCEA1, TCF25, TCTN1, TDG, TDRKH, TEKT3, TELO2, TERC, TERF2, TES, TESK2, TEX22, TEX9, TFCP2, TFG, TGIF1, TGOLN2, THADA,
THAP11, THAP5, THAP7-AS1, THAP8, THOC1, THOC2, THUMPD1, TIFA, TIGD1, TIMM8A, TINF2, TIPIN, TK1, TLCD3A, TMBIM1, TMCC2, TMED4, TMEM101, TMEM106B, TMEM106C, TMEM108, TMEM120B, TMEM132A, TMEM134, TMEM135,
TMEM138, TMEM147, TMEM14A, TMEM161A, TMEM167B, TMEM175, TMEM177, TMEM179, TMEM179B, TMEM185A, TMEM42, TMEM45A, TMEM68, TMEM70, TMEM97, TMSB15A, TMTC3, TMX3, TNFAIP8, TNFRSF1B, TNFSF9, TNPO2, TOB2P1, TOMM20, TOMM20L,
TOMM34, TOMM70, TOP3A, TOR1B, TPK1, TPP2, TRA2B, TRADD, TRAF1, TRAFD1, TRAM1, TRAP1, TRAPPC12, TRIM28, TRIM56, TRIM59, TRIP4, TRMT10C, TRMT13, TRMT2A, TRMT6, TRPM7, TSEN15, TSEN2, TSKU,
TSLIG3B, TSLIG3C, TSNARE1, TSPAN3, TSPYL5, TTC17, TTI1, TTPA, TTPAL, TUBGCP3, TUBGCP5, TULP3, TUT1, TXLNA, TXNDC16, TXNDC17, TXNIP, TXNRD3, TYMS, U2AF2, UBA3, UBA52, UBAP2L, UBE2B, UBE2D4,
UBE2G1, UBE2G2, UBE2N, UBE2T, UBE2V2, UBQLN1, UBR7, UBXN2A, UCHL5, UGGT1, UHRF1, UIMC1, ULK3, UNC45A, UNC79, UPF1, UPF3B, UQCC1, UQCRFS1, URB2, URGCP, USP36, USP39, UTP18, UXS1,
UXT, VAC14, VAMP4, VASH2, VDAC2, VDR, VEZT, VMP1, VPS13C, VPS18, WASL, WDHD1, WDPCP, WDR18, WDR31, WDR35, WDR36, WDR53, WDR54, WDR89, WDSUB1, WIPI2, WRAP73, WRNIP1, WWP2,
XK, XRCC3, XRCC5, XRRA1, XTBD1, XYLB, YIF1B, YJU2B, YTHDC2, ZBED3, ZBTB24, ZBTB33, ZBTB45, ZC3H11A, ZC3H14, ZC3H3, ZDBF2, ZDHHC17, ZDHHC21, ZDHHC4, ZFAND4, ZFP14, ZFP82, ZFR, ZFR2,
ZIC5, ZMAT1, ZMYND12, ZNF101, ZNF14, ZNF16, ZNF160, ZNF174, ZNF197, ZNF229, ZNF239, ZNF252P, ZNF266, ZNF280C, ZNF280D, ZNF283, ZNF284, ZNF285, ZNF296, ZNF302, ZNF324, ZNF324B, ZNF331, ZNF34, ZNF346,
ZNF354B, ZNF397, ZNF418, ZNF451, ZNF461, ZNF483, ZNF510, ZNF512, ZNF526, ZNF527, ZNF543, ZNF544, ZNF546, ZNF566, ZNF573, ZNF575, ZNF584, ZNF628, ZNF644, ZNF696, ZNF707, ZNF718, ZNF767P, ZNF771, ZNF773,
ZNF780B, ZNF783, ZNF789, ZNF792, ZNF805, ZNF837, ZNF843, ZNF846, ZNF862, ZNHIT3, ZSWIM7
